Compound: FLAVONOL
Species: Homo sapiens
Database: Probes & Drugs

Targets (19):
- ABCB1 (ATP binding cassette subfamily B member 1): biochemical pActivity 5.0
- ALOX15 (arachidonate 15-lipoxygenase): biochemical pActivity 4.14
- AR (androgen receptor): cellular pActivity 4.63
- AURKB (aurora kinase B): biochemical pActivity 5.37
- CA1 (carbonic anhydrase 1): biochemical pActivity 5.28
- CA12 (carbonic anhydrase 12): biochemical pActivity 5.18
- CA2 (carbonic anhydrase 2): biochemical pActivity 5.04
- CA9 (carbonic anhydrase 9): biochemical pActivity 5.26
- CALM1 (calmodulin 1): biochemical pActivity 4.26
- CYP1B1 (cytochrome P450 family 1 subfamily B member 1): biochemical pActivity 7.05
- CYP3A4 (cytochrome P450 family 3 subfamily A member 4): biochemical pActivity 4.6
- KDM4E (lysine demethylase 4E): biochemical pActivity 4.6
- KMT2A (lysine methyltransferase 2A): biochemical pActivity 4.75
- LMNA (lamin A/C): biochemical pActivity 4.6
- MAPK1 (mitogen-activated protein kinase 1): biochemical pActivity 4.4
- MEN1 (menin 1): biochemical pActivity 4.75
- PKM (pyruvate kinase M1/2): biochemical pActivity 5.6
- RORC (RAR related orphan receptor C): biochemical pActivity 5.28
- TP53 (tumor protein p53): biochemical pActivity 4.85
